metalloendopeptidase activity
Candida albicans SC5314, Gene Ontology annotations

Catalysis of the hydrolysis of internal, alpha-peptide bonds in a polypeptide chain by a mechanism in which water acts as a nucleophile, one or two metal ions hold the water molecule in place, and charged amino acid side chains are ligands for the metal ions.

Identifier: GO:0004222
Parent terms: is a endopeptidase activity; is a metallopeptidase activity
Aspect: molecular function
Evidence codes: IBA biological aspect of ancestor; IEA electronic annotation

Genes annotated directly (4):
- YME1 (i-AAA protease): enables, IEA
- CAALFM_C200700WA (m-AAA protease subunit): enables, IEA; IBA
- CAALFM_C206950CA (putative metalloprotease): enables, IEA
- AFG3 (AAA family ATPase): enables, IEA; IBA

Genes annotated directly: enables, IBA (10):
AXL1, COR1, STE23, PRD1, MAS1, CYM1, OCT1, OMA1, RCE1, STE24
